Progressive Spasticity
Homo sapiens, Harmonizome dataset DisGeNET Gene-Phenotype Associations

Spasticity that increases in degree with time. (Human Phenotype Ontology, HP_0002191)

Link: https://www.disgenet.org/browser/0/1/0/C1859520
Set type: phenotype
Association: gene-phenotype associations curated from genetic association studies
Measurement: genetic association by data aggregation from genome-wide association and other genetic association studies

Genes (19):
DEGS1, GALC, RPS6KA3, RARS2, MECP2, SELENOI, HSPD1, OPA1, PSEN1, TBCD, GJC2, DARS2, KDM5C, GPT2, POLG, ABCD1, RARB, GLRX5, NKX6-2
